biotinylated
Homo sapiens, Harmonizome dataset GeneRIF Biological Term Annotations

Set type: biological term
Association: gene-biological term associations from literature-supported statements describing functions of genes
Measurement: association by literature curation

Genes (8):
F10, DDX1, CCL5, PROCR, TFRC, CD40, MIR27A, APCS
